# cdc34

Organism: Homo sapiens
Source: Harmonizome dataset GeneRIF Biological Term Annotations
Set type: biological term
Association: gene-biological term associations from literature-supported statements describing functions of genes
Measurement: association by literature curation

cell division cycle 34. The protein encoded by this gene is a member of the ubiquitin-conjugating enzyme family. Ubiquitin-conjugating enzyme catalyzes the covalent attachment of ubiquitin to other proteins. This protein is a part of the large multiprotein complex, which is required for ubiquitin-mediated degradation of cell cycle G1 regulators, and for the initiation of DNA replication. [provided by RefSeq, Jul 2008] (NCBI Entrez Gene Database, 997)

Genes (19):
KMT2D, KMT2C, UBE2D3, KITLG, CCND1, CCND3, UBE2D2, KMT2B, WEE1, UBE2D1, ATF5, CUL1, RBX1, CDKN1B, KMT2A, GLMN, MIRLET7I, MIRLET7A1, CDC34
